Organism: Caenorhabditis elegans
Source: Alliance of Genome Resources disease annotations
Evidence codes: IEA electronic annotation

Associated genes (1):
- coa-3 (Cytochrome c oxidase assembly factor 3): implicated via orthology, IEA based on COA3 (Hsa), Ccdc56 (Dme)

Disease: mitochondrial complex IV deficiency nuclear type 14
A COX deficiency, benign infantile mitochondrial myopathy that has material basis in compound heterozygous mutation in the COA3 gene on chromosome 17q21.2.
Identifier: DOID:0070499
Synonyms: COA3-RELATED CONDITION; MC4DN14
Parent terms: is a autosomal recessive disease; is a COX deficiency, benign infantile mitochondrial myopathy
